Organism: Homo sapiens
Source: ChEA3 tissue library, breast
Content: genes co-expressed with the factor in samples of this tissue

Co-expressed genes (300):
RP11-407P15.2, OR1D4, FADS2B, ASS1P2, RP5-930J4.5, RP11-126O22.7, AK6P2, RP11-144M17.1, RP11-548N1.1, OR6U2P, GNAI2P2, FSHR, FCF1P9, NODAL, SNRPGP16, TEDDM2P, MYO5BP3, RP11-63N3.2, SLC35G6, MYO5BP2, MYO5BP1, PARD6A, AC084290.2, AC073465.2, HIC2,
RP11-575C1.1, RP11-707E21.1, TAS2R41, CTD-3073N11.7, RP11-762J3.1, MTND1P31, RP11-188P8.3, AC062016.1, RP11-861L17.2, IGKV3-34, IGKV3D-34, MTND5P3, RP11-448N11.3, OR10X1, AC000362.1, PKP4P1, OR52L1, RP11-275A14.1, OR5M11, CORO7, PPP1R26P3, MTND2P25, RP11-466G12.2, AC005033.6, RPL3P1,
RP11-343C2.10, ABCC12, PLPPR1, IGHV3OR16-12, OR7E130P, MAGEA13P, SH2D6, RPL6P8, SLC7A15P, TSSK4, RP11-129H15.1, C3orf85, PPP1R26P5, SNX18P5, RPL36AP13, DNAJC18, USP17L23, RP11-109L13.1, RP11-201K10.3, RP11-311P8.2, SUB1P4, PEBP1P3, RPL26P35, NACAP6, TRBV7-1,
DOK4, RP4-736I12.1, OR51B8P, EIF3IP1, RP11-775B15.3, RP11-597A11.3, RPL18P13, LYZL6, AC006366.3, RPL17P40, FAM231A, KCNA4, RP11-107C16.2, EQTN, PPP1R26P1, SSU72P1, IMPDH1P10, RP1-209B5.2, RP11-337C18.4, RP11-642D6.1, SDAD1P2, PLIN5, NANOGP8, AC139103.1, DNTT,
RP3-492P14.2, IFFO1, OR11H13P, GLYCAM1, GSTZ1, CYP4F10P, NBPF22P, RP11-457D20.2, HNRNPDLP2, RP11-166J22.1, PNLDC1, RP11-452K20.1, TDGP1, RPL7P3, DUS4L, OR5P2, IGKV2D-38, GARIN3, OR5BK1P, OR7A11P, KRT18P26, SLC9A3P1, ZPBP, LRRN4, MED29,
CH17-128G5.1, RPL30P1, OR8K3, CHMP4A, RP11-552J9.1, LKAAEAR1, SLC25A31, ERICH6, OR10R1P, ISLR2, RP11-464I4.1, OR5T1, PSMC1P10, IFT52, NONO, RP11-1267H10.2, KRTAP4-12, KCTD16, RP11-552J9.11, RP11-28O3.1, RP11-305E17.4, EXOC5P1, RP11-51C14.1, ZNF788P, RP11-814M22.2,
PNPT1, OR5BB1P, KNOP1P3, RP11-434H6.2, RP11-436J20.1, HECA, AKR1D1, MTND4P10, RP11-564H18.1, MRPL42P6, CTD-2616J11.15, WNT4, PRR25, NPAP1P4, BP-2168N6.1, CTD-2319I12.9, RP11-178C3.7, RP1-192P9.1, TMPRSS11B, OVOL2, RP4-666O22.3, SIGLEC26P, PPP2R2DP1, MTND4P3, GLB1L2,
AC068287.1, RP11-10F11.4, RP1-232L24.5, UBAP1, XCL2, IGKV2-38, AC010975.2, RP11-407A16.1, KRT8P50, KRTAP5-3, ART2BP, KRT18P58, OR9I1, VN1R70P, COX6CP3, AVL9, IGKV2-19, RP11-165D20.1, RP11-492O8.1, OR1Q1, RP11-18M17.1, IGKV3OR2-5, LGALS13, RP4-614C10.5, COX6CP11,
CTB-179I1.3, IGHV3-76, VN1R67P, OR6C74, AC079112.1, PIGQP1, SFTPA3P, RPL7P31, RP11-38O23.7, CT47B1, KRTAP4-4, CTD-2028E8.1, KRTAP9-9, GS1-542M4.3, MAGEB6B, RP11-769N21.2, GAPDHS, AC004006.2, RP11-6K23.1, HMGN1P28, AC010967.1, FAM3A, PPIAL4E, KRT125P, RP1-154J13.2,
CTD-2194F4.2, PPP3R2, RPS26P56, TBC1D21, KRTAP9-4, DEFB118, CTD-2571L23.9, UQCRHP4, TAS2R16, RP11-344N17.15, RP11-294C11.8, RP11-468N14.11, TMPPE, RP11-583F24.4, OR52I2, AC093106.4, RP1-20N18.4, AF213884.1, RP11-215C7.3, KYAT1, BDH2P1, IGLVIV-53, CDRT15P14, QTRT1, OR4L1,
MROH2B, RP11-541M12.3, OR5M9, CLDN25, PEX12P1, KRT18P54, AC016894.1, LAPTM4BP1, PRMT8, HNRNPFP1, PPP1R10P1, NPBWR1, APOBEC1, MTND5P8, HPCA, OR1B1, MYBPC2, GHRL, AC005943.2, EEF1DP6, UBE2NP1, AJAP1, OR4F28P, RP11-255A11.4, URAD,
TAAR3P, FAM90A23, NMNAT1P5, KCND3, ZWILCH, TAS2R9, GLDCP1, RP13-147D17.1, FOXD4L1, VN1R5, SOX1, OR1L3, OR4M1, RP11-583F24.3, CTB-50L17.14, RPS3P2, RBM11P1, SUGP1, MSRB1P1, PKMP4, RP11-471G13.2, NPIPB7, H2AC11, SLC25A38P1, RP11-498E11.2

Transcription factor: ZNF764 (zinc finger protein 764)
